Disease: autosomal dominant nonsyndromic deafness 36
Species: Drosophila melanogaster
Database: Alliance of Genome Resources disease annotations
Description: An autosomal dominant nonsyndromic deafness that is characterized by postlingual onset with flat or gently downsloping audioprofiles and has material basis in mutation in the TMC1 gene on chromosome 9q21.
Identifier: DOID:0110563
Synonyms: autosomal dominant deafness 36; autosomal dominant nonsyndromic hearing loss 36; DFNA36
Parent terms: is a autosomal dominant nonsyndromic deafness
Evidence codes: IEA electronic annotation

Associated genes (1):
- Tmc (Transmembrane channel-like): implicated via orthology, IEA based on TMC1 (Hsa), Tmc1 (Mmu)
